regulation of transcription initiation by RNA polymerase II
Rattus norvegicus, Gene Ontology annotations

Any process that modulates the rate, frequency or extent of a process involved in starting transcription from an RNA polymerase II promoter.

Identifier: GO:0060260
Synonyms: regulation of transcription initiation from RNA polymerase II promoter
Parent terms: is a regulation of transcription by RNA polymerase II; is a regulation of DNA-templated transcription initiation
Regulates: regulates transcription initiation at RNA polymerase II promoter
Child terms with annotated genes: regulation of transcriptional start site selection at RNA polymerase II promoter (1); regulation of RNA polymerase II transcription preinitiation complex assembly (9); positive regulation of transcription initiation by RNA polymerase II (50); negative regulation of transcription initiation by RNA polymerase II (8)
Aspect: biological process
Evidence codes: IMP mutant phenotype

Genes annotated directly (1):
- Foxo1 (forkhead box O1): involved in, IMP PMID:19483080

Further genes annotated to more specific terms (58):
Ahr, Cand1, Creb1, Ctnnbip1, Dhx36, Ercc1, Ercc6, Gtf2a1, Gtf2a2, Hey2, Hmgb1, Hnf1a, Hnf1b, Ikzf1, Kat8, Med1, Med12, Med13, Med14, Med16, Med17, Med18, Med24, Med30, Med4,
Myc, Nfkb1, Nfkbia, Nkx2-5, Paxip1, Pias1, Pou5f1, Pwwp2a, Srf, Sub1, Sumo1, Taf1, Taf10, Taf11, Taf12, Taf13, Taf2, Taf3, Taf4, Taf4b, Taf5, Taf6, Taf7, Taf8, Taf9,
Tbp, Thra, Tp53, Wnt10b, Xpa, Zfp451, Zfp473, Znhit1
